Set: establishment of mitotic sister chromatid cohesion
Species: Homo sapiens
Database: Harmonizome dataset GO Biological Process Annotations 2025
Link: http://amigo.geneontology.org/amigo/term/GO:0034087
Set type: biological process
Association: gene-biological process associations from curated gene annotations
Measurement: association by literature curation

Genes (7):
NAA50 NIPBL SMC1A STAG2 SMC3 PMEPA1 RAD21
